Organism: Homo sapiens
Source: GenCC gene-disease validity submissions

Genes (2):
- COQ6 (coenzyme Q6, monooxygenase): definitive (autosomal recessive, ClinGen) PMID:21540551 PMID:25349199
- COQ7 (coenzyme Q7, hydroxylase): moderate (autosomal recessive, Ambry Genetics); strong (autosomal recessive, Labcorp Genetics (formerly Invitae)) PMID:26084283 PMID:28409910

Disease: primary coenzyme Q10 deficiency 8
Identifier: MONDO:0014754
